autosomal recessive nonsyndromic deafness 115
Homo sapiens, Rat Genome Database disease ontology annotations

An autosomal recessive nonsyndromic deafness characterized by onset in early childhood of severe sensorineural hearing impairment that has material basis in homozygous or compound heterozygous mutation in the SPNS2 gene on chromosome 17p13.2.

Identifier: DOID:0111643
Synonyms: autosomal recessive deafness 115; DFNB115; hearing loss, autosomal recessive 115; SPNS2-related condition
Parent terms: is a autosomal recessive nonsyndromic deafness
Evidence codes: IAGP association of genotype and phenotype

Genes annotated directly (1):
- SPNS2 (SPNS lysolipid transporter 2, sphingosine-1-phosphate): IAGP from ClinVar; IAGP from OMIM; IAGP from ClinVar PMID:25356849; 1 more
